Disease: Frontotemporal Lobar Degeneration
Species: Homo sapiens
Database: Rat Genome Database disease ontology annotations
Description: Heterogeneous group of neurodegenerative disorders characterized by frontal and temporal lobe atrophy associated with neuronal loss, gliosis, and dementia. Patients exhibit progressive changes in social, behavioral, and/or language function. Multiple subtypes or forms are recognized based on presence or absence of TAU PROTEIN inclusions. FTLD includes three clinical syndromes: FRONTOTEMPORAL DEMENTIA, semantic dementia, and PRIMARY PROGRESSIVE NONFLUENT APHASIA.
Identifier: DOID:9002031
Synonyms: Frontotemporal Lobar Degenerations; FTLD; FTLDs
Parent terms: is a dementia; is a TDP-43 Proteinopathies
Child terms with annotated genes: progressive non-fluent aphasia (1); frontotemporal dementia (53)
Evidence codes: EXP inferred from experiment; IAGP association of genotype and phenotype; IDA direct assay; IEP expression pattern; IMP mutant phenotype; ISO sequence orthology

Genes annotated directly (11):
- BDNF (brain derived neurotrophic factor): IAGP PMID:22596272
- C9orf72 (C9orf72-SMCR8 complex subunit): EXP from CTD PMID:25442110
- CHMP2B (charged multivesicular body protein 2B): EXP from CTD PMID:17956895; IMP PMID:22366797
- FUS (FUS DNA/RNA binding protein): IEP PMID:21847626; IMP PMID:21408206
- GRN (granulin precursor): EXP from CTD PMID:20154673; IAGP PMID:17228326; IAGP PMID:17950702; 2 more | onset, IAGP PMID:18192287
- HSP90AA1 (heat shock protein 90 alpha family class A member 1): IEP PMID:20886841
- NEFL (neurofilament light chain): IEP PMID:29368621
- OPTN (optineurin): IEP PMID:21360076
- SIGMAR1 (sigma receptor chaperone 1): EXP from CTD PMID:24885036
- TARDBP (TAR DNA binding protein): EXP from CTD PMID:24019256; IAGP PMID:21667065; IEP PMID:17023659; 2 more
- TMEM106B (transmembrane protein 106B): EXP from CTD PMID:20154673

Shown not to apply (2):
- BDNF : no association, IAGP PMID:22596272
- CHMP2B : no association, IAGP PMID:20412296

Further genes annotated to more specific terms (46):
TUBA4A, MARCHF4, PSEN1, SNCB, TREM2, PRKN, FOS, KIF5A, TBK1, CCNF, ARSA, GLT8D1, SQSTM1, MAPT, ERBB4, JAGN1, CHCHD10, HNRNPA2B1, ANXA11, CSDE1, MEF2C, SPG7, BACE2, HNRNPA1, LRRK2,
SETX, SNCA, CREB1, TNF, UBQLN2, CSF1R, SLC20A2, TNK1, VCP, HNMT, TUBB4A, MOBP, MAP2K6, TM2D3, ATF2, PRNP, CYLD, TTC3, ADAM10, EGF, CHRNB4
